# PMC4945581-mmc3.xlsx-down-GENENAME

Organism: Homo sapiens
Source: Enrichr library Rummagene signatures
Set type: gene sets mined from supplementary tables of open-access papers
Resource: https://rummagene.com/

Labelled down (98):
COMMD8 GLIPR1 IFIH1 RWDD4 HAPLN1 GIN1 PMS1 POLR3G KLHL23 DTWD1 UGGT2 SCOC LRR1 TGDS ATG4C ARL5A TMEM161B PIBF1 DNAAF2 GLMN ZNF735 ZNF486 ZNF722 LRRCC1 COL10A1
SGPP1 ZNF208 MAMDC2 SSX2IP SCN2A ZNF493 RIDA ZNF506 SLC35A3 CD24 TMBIM4 TMED5 ACSS3 LOX HECTD2 ZNF600 ZNF99 IKBIP TMEM183A LY96 ZNF107 RAD54B HDX GPHRA PIGF
EGF EXTL2 SCRG1 BST2 TMEM255A HLTF PTGES3 ITGB3BP LEPR CENPH RAP1BL LYPLAL1 GRB14 TTC32 OXTR GPR180 PLPPR4 RAP1B GXYLT1 PON2 CCNG1 TENT5A TMEM183BP TBC1D8B DNAJB4
DCPH1 ETFRF1 AGTR1 COA6 GPHRB ZNF679 STK26 PKIB CCDC122 CCDC152 MACIR ZNF729 ZNF91 CCDC90B MSMO1 UBA6 ACTR6 FAS HAS2 ZNF880 LRRN3 F8 FERMT1

Study: PMC4945581
